# dorsal peduncular cortex, periventricular part

Organism: Mus musculus
Source: Enrichr library Allen Brain Atlas
Set type: genes expressed above or below the brain average in a brain structure
Resource: http://www.brain-map.org/

Up-regulated or higher (301):
Aamp, Abcb10, Acbd4, Adam10, Adamts18, Adck5, Adcy5, Adora2a, Agtrap, Ak7, Akna, AKR1C3, Aldh1b1, Ankrd45, Aqp8, Arhgap25, Arid3b, Armc8, Arx, Asf1a, Aspm, Atp1b4, B3galt2, Bbs1, Bicra,
Bmp3, Brd1, Bub1b, C11ORF96, C14ORF80, C17ORF74, C1qtnf3, C20ORF194, C2ORF44, C8ORF58, Calhm4, Ccn2, Ccna2, Ccnd2, Cdc25c, Cdh11, Cdh13, Cdh2, Cdk13, Cdk4, Cemip2, Cenpe, Cep68, Cfd, Chmp1b,
Chrna2, Chst10, Ckap2, Clec4a2, Clec5a, Clhc1, Clu, Cntrob, Col12a1, Col6a1, Cox19, Crhbp, Crisp2, Cryba4, Crybg3, Csn3, Ctdsp1, Ctsg, Ctss, Cxcl12, Cxcr4, Dapp1, Dbi, Dcun1d5, Dcx,
Dedd, Dek, Dennd1a, Dlgap5, Dlx2, Dlx6, Dnmt1, Dntt, Dock4, Drd1, Dscaml1, Ecel1, Egfr, Entpd8, Ephb6, Eri1, Ern1, Ets2, Ezh2, Figla, Flna, Foxm1, Frmpd4, Gadd45g, Gal3st2,
Gjb4, Gldc, Glra2, Gng12, Gpbp1l1, Gpr22, Gpr6, Gpr65, Gprc5a, Gprin3, Grem2, Grik3, Grip1, Grk5, Grm3, Gtpbp4, H2ac25, H2ac4, Hao2, Heatr1, Hes1, Hivep1, Hs3st2, Hspa1l, Icos,
Ifit1, Igsf21, Il4i1, Imp4, Inppl1, Ivns1abp, Jpt1, Jup, Kcnj6, Kctd20, Kdm3a, Khsrp, Kif18b, Klhl10, Kpna2, Kremen1, Krt15, Lactb, Lgals12, Lins1, Lmnb1, LOC100506944, LOC102288414, LOC646862, Lrp4,
Lypd1, Mcm2, Mcm3, Mcm6, Mcm7, Mecp2, Med11, Mesp1, Mfsd1, MGC50722, Mki67, Mmp17, Mmp7, Morn4, Mtx2, Mxd3, Myl4, Myo3a, Naaa, Nab1, Naglu, Nasp, Ncapg2, Ncoa5, Nedd9,
Nfe2l3, Nfix, Nmrk2, Notch2, Nt5dc1, Ntaq1, Nudt16, Or1b1, Pamr1, Pax6, Pcdhgc3, Pcna, Pcsk5, Pde7b, Penk, Pex7, Pfdn4, Phf13, Phf3, Pik3cb, Pik3ip1, Piwil2, Pla2g6, Plekha2, Ccn3,
Pnrc2, Podnl1, Pold1, Pou3f4, Ppid, Ppp1r14b, Prc1, Prkcd, Psma8, Ptger3, Ptgs1, Rab23, Rack1, Rai14, Rarb, Rarres2, Rasd2, Rcvrn, Reg4, Rgs2, Rhobtb3, Rnasel, Rnf183, Rnf186, Rps2,
Rrm1, Rrm2, Rwdd2a, S1pr1, Sdk2, Sec24d, Sla, Serpina12, Serpine2, Sertad2, Sgip1, Sgms1, Sgo2a, Sigirr, Six5, Slc12a1, Slc15a4, Slc1a2, Slc26a3, Slc30a10, Slc49a4, Smc6, Smyd3, Sox11, Sox4,
Sox5, Sp8, Spen, Ssbp3, St3gal1, St6gal2, Stard5, Stk10, Stox1, Styxl2, Sulf2, Surf4, Syt7, Tacc3, Tarbp2, Tbc1d8, Tbr1, Tbx2, Tcf3, Tex22, Tfpi2, Thbs4, Thra, Tle4, Tln1,
Tmed1, Tmem131l, Tmod1, Tmpo, Tnfrsf13c, Tnfrsf19, Top2a, Top2b, Tox, Tpx2, Trim21, Trim40, Troap, Trp53, Trpc4, Uap1, Unc45b, Usp37, UTP14C, Wdhd1, Wnt16, Ypel1, Zeb2, Zfr, Zkscan1,
ZNF839

Down-regulated or lower (300):
Aars1, Abcb4, Acadvl, Acap1, Acss3, Adcy10, Adcyap1, Adm, Adpgk, Afp, Aifm1, AIM1, Ampd2, Angpt2, Ankrd29, Antxr1, Arhgap24, Arhgap30, Arrdc1, Arrdc2, Artn, Asgr1, Tat, Atmin, Atp13a4,
Bphl, Btbd2, C12ORF66, C1ORF116, C1ra, C20ORF24, C2ORF68, C4ORF19, C6ORF165, C8ORF4, Card9, Castor2, Cavin2, Cbr1, Cby3, Ccdc127, Ccdc63, Ccdc68, Cckar, Ccl19, Ccno, Cd8b1, Cdk5, Cep350, Cfap57,
Cfi, Ciao3, Cited1, Cldnd2, Clrn1, Col22a1, Commd5, Creb3l3, Csad, Csnk1g3, Csrnp1, Csrp3, Cubn, Cytl1, DAZ2, Dcun1d1, Dcxr, Dennd1b, Deptor, Dgcr2, Diablo, Dppa4, Dpyd, Dtnbp1, Dus1l,
Dus4l, E2f2, Ears2, Eci1, Eda2r, Efl1, Emb, Eml6, Ephb4, Ephx3, Epo, Erbb2, Ercc3, Etfa, Fam162a, Fam178b, Fat1, Fbln1, Fcer1a, Fermt3, Fgfr4, Fgl2, Fhdc1, Foxh1, Frrs1,
Fsd2, Fzd9, G6pc1, Gbp7, Gjb6, Glis3, Gnat3, Gnaz, Golt1a, Gpatch2, Gpld1, Grxcr1, Gtf2a1l, Gzmk, Hdac10, Hes7, Hgsnat, Hnf1b, Hps6, Ifng, Igfals, Ikbkb, Il1r1, Il6ra, Il6st,
Ints9, Ipmk, Irx1, Irx4, Izumo3, Kank2, Katna1, Kcne2, KIAA1751, Krt16, Krt34, Lim2, Limk1, Lipi, Lipn, Lyrm1, Gck, Marchf2, Mbnl3, Mboat1, Mcat, Med31, Meox1, Mepe, Mid1ip1,
Mlxipl, Mob2, Mogat2, Mpl, Mpo, Mrpl47, Mrps18b, Mrps2, Mtbp, Mtf1, Myl2, Nagpa, Ndrg3, Ndufb3, Nek3, Nemp1, Nfkbie, Nlrp5, Notch4, Npbwr1, Nr1i3, Nrg3, Nsrp1, Nuak2, Nudt12,
Nudt5, Nup42, Optn, Or2b11, Or52j3, Ovch2, Parp16, Pcdhb11, Pfdn2, Phospho2, Pigh, Pigt, Pigz, Pklr, Pla2r1, Plac1, Plcb2, Plce1, Plekha8, Plg, Plscr3, Pnpla7, Pole3, Poll, Pparg,
Ppat, Ppcs, Ppp1r14d, Prkd1, Prkg2, Prr5, Psmb3, Ptafr, Ptgir, Ptgis, Ptprcap, Rab17, Rab4b, Rab9b, Rabep2, Rabl2, Rassf8, Rcan3, Rgs9bp, Rhbdf2, Ripply2, Rnase6, Rnf115, Rnf185, Rpp14,
Rspo4, Rsrc1, Sack1h, Samd15, Cd36, Scfd2, Sdr42e1, Sdsl, Sec11c, Sh2b2, Siglece, Slc16a6, Slc22a5, Slc27a2, Slc29a1, Slc38a1, Slc41a2, Slc41a3, Slc5a9, Slc7a10, Slco4a1, Slco5a1, Smc1b, Smpdl3b, Soat2,
Spag1, Spef2, Spg7, Spice1, Srms, Stat1, Syt8, TAS2R1, TAS2R41, Tcerg1, Tgm6, Timm8a1, Tlcd4, Tm4sf4, Tmem106c, Tmem145, Tmem167, Tmem184c, Tmprss11d, Tmt1b, TPD52L3, Tram1l1, Trappc3, Trmt2b, Tstd1,
Ttc24, Ttc34, Ttll7, Txndc8, Uba3, Ube2e1, Ube2f, Ubl4b, Ubxn8, Ucp3, UGT1A3, UGT2B7, Ush1c, Vamp1, Vamp8, Wdr55, Wdr86, Wfdc1, Xk, Yars1, Zbtb7c, Zdhhc20, Zfp512, Zfp609, ZNF175
